# susceptibility to natural killer cell mediated cytotoxicity

Organism: Rattus norvegicus
Source: Gene Ontology annotations
Aspect: biological process
Evidence codes: IBA biological aspect of ancestor; ISO sequence orthology; ISS sequence or structural similarity

The process of causing a cell to become susceptible to natural killer cell mediated cytotoxicity.

Genes annotated directly (3):
- Cadm1 (cell adhesion molecule 1): involved in, ISS; IBA; ISO
- Nectin2 (nectin cell adhesion molecule 2): involved in, ISO
- Pvr (PVR cell adhesion molecule): involved in, ISO

Identifier: GO:0042271
Synonyms: susceptibility to natural killer cell mediated cell death; susceptibility to natural killer cell mediated cell killing; susceptibility to NK cell mediated cell death; susceptibility to NK cell mediated cell killing; susceptibility to NK cell mediated cytolysis; susceptibility to NK cell mediated cytotoxicity
Parent terms: is a positive regulation of natural killer cell mediated cytotoxicity
